Organism: Homo sapiens
Source: Human Phenotype Ontology gene annotations

Genes with this phenotype in their diseases (2):
- AMN (amnion associated transmembrane protein): Imerslund-Gräsbeck syndrome (ORPHA:35858, obligate)
- CUBN (cubilin): Imerslund-Gräsbeck syndrome (ORPHA:35858, obligate)

Phenotype: Abnormal circulating 5-methyltetrahydrofolate concentration
An abnormal concentration of 5-methyltetrahydrofolate (5-MTHF) in the blood.
Identifier: HP:0410216
Synonyms: Abnormal blood 5-methyltetrahydrofolate level; Abnormal serum methylfolate Level
Parent terms: is a Abnormal circulating folate concentration
